microRNA set: NFE2L2
Species: Homo sapiens
Database: miEAA, NPInter mature

microRNAs (108):
hsa-miR-101-3p, hsa-miR-105-3p, hsa-miR-106b-3p, hsa-miR-124-3p, hsa-miR-1261, hsa-miR-128-3p, hsa-miR-1284, hsa-miR-129-2-3p, hsa-miR-130a-3p, hsa-miR-132-3p, hsa-miR-138-2-3p, hsa-miR-142-3p, hsa-miR-144-3p, hsa-miR-145-3p, hsa-miR-150-3p, hsa-miR-153-3p, hsa-miR-16-1-3p, hsa-miR-181a-2-3p, hsa-miR-181a-3p, hsa-miR-181b-5p, hsa-miR-181c-3p, hsa-miR-181d-5p, hsa-miR-183-3p, hsa-miR-19a-3p, hsa-miR-19b-1-5p,
hsa-miR-19b-2-5p, hsa-miR-2052, hsa-miR-2054, hsa-miR-20b-3p, hsa-miR-2115-3p, hsa-miR-212-3p, hsa-miR-216a-3p, hsa-miR-216b-5p, hsa-miR-224-3p, hsa-miR-2278, hsa-miR-23a-3p, hsa-miR-23b-3p, hsa-miR-27a-3p, hsa-miR-27b-3p, hsa-miR-28-3p, hsa-miR-299-3p, hsa-miR-3065-3p, hsa-miR-31-3p, hsa-miR-3133, hsa-miR-3139, hsa-miR-323a-3p, hsa-miR-340-3p, hsa-miR-34a-3p, hsa-miR-361-3p, hsa-miR-3681-3p,
hsa-miR-369-3p, hsa-miR-374a-3p, hsa-miR-374b-3p, hsa-miR-376a-3p, hsa-miR-376b-3p, hsa-miR-376c-3p, hsa-miR-377-3p, hsa-miR-379-3p, hsa-miR-383-5p, hsa-miR-409-3p, hsa-miR-410-3p, hsa-miR-411-3p, hsa-miR-425-3p, hsa-miR-4262, hsa-miR-4266, hsa-miR-4268, hsa-miR-4300, hsa-miR-4307, hsa-miR-4310, hsa-miR-4328, hsa-miR-448, hsa-miR-450b-3p, hsa-miR-486-3p, hsa-miR-489-3p, hsa-miR-495-3p,
hsa-miR-496, hsa-miR-499a-3p, hsa-miR-506-3p, hsa-miR-507, hsa-miR-508-3p, hsa-miR-510-5p, hsa-miR-515-3p, hsa-miR-519e-3p, hsa-miR-520d-3p, hsa-miR-522-3p, hsa-miR-524-3p, hsa-miR-543, hsa-miR-548b-3p, hsa-miR-548c-3p, hsa-miR-548l, hsa-miR-556-3p, hsa-miR-557, hsa-miR-5590-3p, hsa-miR-561-3p, hsa-miR-568, hsa-miR-589-3p, hsa-miR-600, hsa-miR-605-5p, hsa-miR-633, hsa-miR-649,
hsa-miR-664a-3p, hsa-miR-7-1-3p, hsa-miR-7-2-3p, hsa-miR-708-3p, hsa-miR-760, hsa-miR-766-3p, hsa-miR-770-5p, hsa-miR-920
